Disease: Benign neoplasm of skin
Species: Homo sapiens
Database: DisGeNET, all sources
UMLS: C0004998
Class: Neoplastic Process

Score below 0.1, mostly text-mined (6):
FGFR3 CTNNB1 CYLD GREM1 MIR155 MIR96
